# diacylglycerol biosynthetic process (GO:0006651)

Organism: Homo sapiens
Source: miEAA, GO Annotations indirect mature

microRNAs (215):
hsa-miR-4277, hsa-miR-6134, hsa-miR-3190-5p, hsa-miR-4701-5p, hsa-miR-6131, hsa-miR-1245b-5p, hsa-miR-548t-5p, hsa-miR-3922-3p, hsa-miR-377-5p, hsa-miR-4316, hsa-miR-4768-3p, hsa-miR-4653-3p, hsa-miR-7847-3p, hsa-miR-324-3p, hsa-miR-3188, hsa-miR-764, hsa-miR-4309, hsa-miR-371b-5p, hsa-miR-4695-3p, hsa-miR-3616-5p, hsa-miR-6506-5p, hsa-miR-6799-5p, hsa-miR-16-5p, hsa-miR-8079, hsa-miR-3686,
hsa-miR-6884-5p, hsa-miR-432-5p, hsa-miR-485-5p, hsa-miR-216a-3p, hsa-miR-544b, hsa-miR-6867-5p, hsa-miR-4795-5p, hsa-miR-1238-5p, hsa-miR-6808-5p, hsa-miR-3142, hsa-miR-3614-5p, hsa-miR-7151-3p, hsa-miR-3689b-3p, hsa-miR-454-5p, hsa-miR-7112-5p, hsa-miR-30d-5p, hsa-miR-616-5p, hsa-miR-484, hsa-miR-5571-5p, hsa-miR-218-5p, hsa-miR-1827, hsa-miR-6876-5p, hsa-miR-148b-3p, hsa-miR-3922-5p, hsa-miR-574-5p,
hsa-miR-584-3p, hsa-miR-4438, hsa-miR-6779-5p, hsa-miR-744-5p, hsa-miR-205-3p, hsa-miR-4252, hsa-miR-6807-5p, hsa-miR-4269, hsa-miR-21-3p, hsa-miR-101-3p, hsa-miR-5580-3p, hsa-miR-619-5p, hsa-miR-6880-5p, hsa-miR-335-5p, hsa-miR-504-3p, hsa-miR-6785-5p, hsa-miR-6128, hsa-miR-5004-3p, hsa-miR-6812-3p, hsa-miR-30a-5p, hsa-miR-7160-5p, hsa-miR-506-3p, hsa-miR-1200, hsa-miR-513a-5p, hsa-miR-6851-5p,
hsa-miR-548s, hsa-miR-4534, hsa-miR-940, hsa-miR-5693, hsa-miR-4789-3p, hsa-miR-6805-3p, hsa-miR-3609, hsa-miR-34b-3p, hsa-miR-6715b-5p, hsa-miR-6883-5p, hsa-miR-409-3p, hsa-miR-145-3p, hsa-miR-590-3p, hsa-miR-6126, hsa-miR-128-3p, hsa-miR-6514-5p, hsa-miR-6893-5p, hsa-miR-490-3p, hsa-miR-4660, hsa-miR-6500-3p, hsa-miR-9500, hsa-miR-6504-3p, hsa-miR-6825-5p, hsa-miR-5000-5p, hsa-miR-3689c,
hsa-miR-6086, hsa-miR-4478, hsa-miR-6790-5p, hsa-miR-4430, hsa-miR-627-3p, hsa-miR-3926, hsa-miR-3176, hsa-miR-124-3p, hsa-miR-106b-5p, hsa-miR-30b-5p, hsa-miR-30c-5p, hsa-miR-4722-5p, hsa-miR-371a-5p, hsa-miR-7106-5p, hsa-miR-2467-5p, hsa-miR-223-5p, hsa-miR-5698, hsa-miR-3689d, hsa-miR-3140-5p, hsa-miR-3652, hsa-miR-4307, hsa-miR-149-3p, hsa-miR-8082, hsa-miR-1913, hsa-miR-3192-5p,
hsa-miR-548az-5p, hsa-miR-18a-3p, hsa-miR-4649-3p, hsa-miR-143-5p, hsa-miR-3663-5p, hsa-miR-4328, hsa-miR-4493, hsa-miR-4775, hsa-miR-3611, hsa-miR-30b-3p, hsa-miR-519d-3p, hsa-miR-500b-3p, hsa-miR-6499-3p, hsa-miR-552-3p, hsa-miR-6780a-5p, hsa-miR-548ah-5p, hsa-miR-873-5p, hsa-miR-4699-5p, hsa-miR-328-3p, hsa-miR-665, hsa-miR-4728-5p, hsa-miR-4735-5p, hsa-miR-1273h-5p, hsa-miR-4479, hsa-miR-372-5p,
hsa-miR-3157-3p, hsa-miR-874-3p, hsa-miR-21-5p, hsa-miR-17-5p, hsa-miR-6839-5p, hsa-miR-3714, hsa-miR-30e-5p, hsa-miR-378j, hsa-miR-4666a-5p, hsa-miR-4511, hsa-miR-27b-3p, hsa-miR-4745-5p, hsa-miR-4758-5p, hsa-miR-1245a, hsa-miR-4708-3p, hsa-miR-3927-5p, hsa-miR-19a-3p, hsa-miR-1227-3p, hsa-miR-7851-3p, hsa-miR-605-3p, hsa-miR-203a-3p, hsa-miR-93-5p, hsa-miR-20a-5p, hsa-miR-4715-3p, hsa-miR-3135b,
hsa-miR-3929, hsa-miR-20b-5p, hsa-miR-573, hsa-miR-122-5p, hsa-miR-4476, hsa-miR-192-5p, hsa-miR-6768-5p, hsa-miR-5582-5p, hsa-miR-3198, hsa-miR-2277-5p, hsa-miR-3910, hsa-miR-3681-3p, hsa-miR-6797-5p, hsa-miR-27a-3p, hsa-miR-6843-3p, hsa-miR-3133, hsa-miR-215-5p, hsa-miR-4324, hsa-miR-4481, hsa-miR-3664-3p, hsa-miR-5691, hsa-miR-455-5p, hsa-miR-155-5p, hsa-miR-4658, hsa-miR-8485,
hsa-miR-4294, hsa-miR-3194-3p, hsa-miR-511-3p, hsa-miR-1289, hsa-miR-3689a-3p, hsa-miR-122b-3p, hsa-miR-320e, hsa-miR-19b-3p, hsa-miR-373-5p, hsa-miR-6848-3p, hsa-miR-4480, hsa-miR-18b-3p, hsa-miR-5089-5p, hsa-miR-3975, hsa-miR-1249-5p
